Organism: Rattus norvegicus
Source: miEAA, Published expressed tissue mature

microRNAs (270):
rno-miR-532-5p, rno-miR-29a-3p, rno-miR-93-5p, rno-miR-378a-5p, rno-miR-455-3p, rno-let-7i, rno-miR-874-3p, rno-let-7a-1-3p, rno-miR-3559-5p, rno-miR-191a-5p, rno-miR-7a-1-3p, rno-miR-338-3p, rno-miR-363-3p, rno-let-7f-5p, rno-miR-664-3p, rno-miR-542-3p, rno-miR-221-3p, rno-miR-154-5p, rno-miR-1-3p, rno-let-7e, rno-miR-328a-5p, rno-miR-141-3p, rno-miR-224-5p, rno-miR-369-5p, rno-miR-142-3p,
rno-miR-188-5p, rno-miR-3544, rno-miR-329-3p, rno-miR-199a-3p, rno-miR-1188-3p, rno-miR-212-3p, rno-miR-99b-3p, rno-miR-22-5p, rno-miR-33-3p, rno-miR-369-3p, rno-miR-202-3p, rno-miR-99a-5p, rno-miR-361-5p, rno-miR-133b-3p, rno-let-7b-3p, rno-miR-1949, rno-miR-30c-2-3p, rno-miR-7a-5p, rno-miR-144-5p, rno-miR-140-3p, rno-miR-223-3p, rno-miR-423-5p, rno-miR-144-3p, rno-miR-872-3p, rno-miR-872-5p,
rno-miR-455-5p, rno-miR-322-3p, rno-miR-130b-3p, rno-miR-342-3p, rno-miR-487b-3p, rno-miR-3547, rno-miR-181a-1-3p, rno-miR-505-5p, rno-miR-378a-3p, rno-miR-374-5p, rno-miR-466b-3p, rno-miR-34a-5p, rno-miR-3558-3p, rno-miR-138-5p, rno-miR-299a-5p, rno-miR-24-2-5p, rno-miR-150-3p, rno-miR-30b-3p, rno-miR-181a-5p, rno-miR-19b-3p, rno-miR-9a-5p, rno-miR-450a-5p, rno-miR-532-3p, rno-miR-17-1-3p, rno-miR-674-5p,
rno-miR-298-5p, rno-miR-582-3p, rno-miR-18a-5p, rno-miR-135a-5p, rno-miR-129-1-3p, rno-miR-702-3p, rno-miR-30e-5p, rno-miR-337-3p, rno-miR-327, rno-miR-674-3p, rno-miR-362-5p, rno-miR-340-3p, rno-miR-376c-3p, rno-miR-196c-5p, rno-miR-497-5p, rno-miR-136-3p, rno-miR-151-5p, rno-miR-29a-5p, rno-miR-411-3p, rno-miR-191a-3p, rno-miR-211-3p, rno-miR-29b-3p, rno-miR-126a-3p, rno-miR-125a-5p, rno-miR-331-5p,
rno-miR-98-5p, rno-miR-26b-5p, rno-miR-139-3p, rno-miR-3573-3p, rno-miR-300-3p, rno-miR-582-5p, rno-miR-483-3p, rno-miR-99b-5p, rno-miR-551b-3p, rno-miR-145-5p, rno-miR-30e-3p, rno-miR-92a-3p, rno-miR-31a-5p, rno-miR-32-5p, rno-miR-542-5p, rno-miR-214-3p, rno-let-7c-5p, rno-miR-219a-5p, rno-miR-877, rno-miR-107-3p, rno-miR-500-3p, rno-miR-27a-3p, rno-miR-29c-3p, rno-miR-15b-5p, rno-miR-101b-3p,
rno-miR-760-3p, rno-miR-3580-3p, rno-let-7d, rno-miR-347, rno-miR-34c-5p, rno-miR-429, rno-miR-195-5p, rno-miR-409a-3p, rno-miR-503-5p, rno-miR-20b-5p, rno-miR-194-5p, rno-miR-24-3p, rno-miR-152-3p, rno-miR-365-3p, rno-miR-101a-3p, rno-miR-17-5p, rno-miR-15b-3p, rno-miR-211-5p, rno-miR-652-5p, rno-miR-421-3p, rno-miR-21-5p, rno-miR-130b-5p, rno-miR-449a-5p, rno-miR-484, rno-miR-3562,
rno-miR-136-5p, rno-miR-139-5p, rno-miR-3549, rno-miR-99a-3p, rno-miR-140-5p, rno-miR-342-5p, rno-miR-322-5p, rno-miR-1-5p, rno-miR-352, rno-miR-142-5p, rno-miR-192-5p, rno-miR-30c-1-3p, rno-let-7d-3p, rno-miR-10b-3p, rno-miR-200c-3p, rno-miR-150-5p, rno-miR-494-3p, rno-miR-30c-5p, rno-miR-19a-3p, rno-miR-28-5p, rno-miR-326-3p, rno-miR-296-5p, rno-miR-128-3p, rno-miR-10a-5p, rno-miR-29c-5p,
rno-miR-210-3p, rno-miR-129-2-3p, rno-miR-181d-5p, rno-miR-26a-5p, rno-miR-345-5p, rno-miR-190a-5p, rno-miR-324-5p, rno-miR-185-5p, rno-miR-106b-3p, rno-miR-30d-5p, rno-miR-181c-5p, rno-miR-3588, rno-miR-511-3p, rno-miR-127-3p, rno-miR-324-3p, rno-miR-466b-2-3p, rno-let-7b, rno-miR-361-3p, rno-miR-451-5p, rno-miR-184, rno-let-7a-5p, rno-miR-222-3p, rno-miR-106b-5p, rno-miR-290, rno-miR-33-5p,
rno-miR-340-5p, rno-miR-7b, rno-miR-335, rno-miR-200a-3p, rno-miR-10b-5p, rno-miR-339-3p, rno-miR-350, rno-miR-34b-5p, rno-miR-23a-3p, rno-miR-146a-5p, rno-miR-92b-3p, rno-miR-103-3p, rno-miR-181b-5p, rno-miR-196a-5p, rno-miR-20a-3p, rno-miR-25-3p, rno-miR-382-5p, rno-miR-30b-5p, rno-miR-328a-3p, rno-miR-188-3p, rno-miR-30a-3p, rno-miR-100-5p, rno-miR-505-3p, rno-miR-27b-3p, rno-miR-434-3p,
rno-miR-186-5p, rno-miR-652-3p, rno-miR-16-5p, rno-miR-125a-3p, rno-miR-143-3p, rno-miR-30d-3p, rno-miR-499-5p, rno-miR-23b-3p, rno-miR-200b-3p, rno-miR-203a-3p, rno-miR-196b-5p, rno-miR-126a-5p, rno-miR-30a-5p, rno-miR-3593-3p, rno-miR-26b-3p, rno-miR-20a-5p, rno-miR-466b-5p, rno-miR-667-3p, rno-miR-143-5p, rno-miR-301a-3p, rno-miR-379-5p, rno-miR-130a-3p, rno-miR-218a-5p, rno-miR-148b-3p, rno-miR-362-3p,
rno-miR-3584-5p, rno-miR-10a-3p, rno-miR-96-5p, rno-miR-3593-5p, rno-miR-22-3p, rno-miR-320-3p, rno-miR-193a-3p, rno-miR-19b-1-5p, rno-miR-2985, rno-miR-146b-5p, rno-miR-483-5p, rno-miR-199a-5p, rno-miR-425-5p, rno-miR-3085, rno-miR-1224, rno-miR-125b-5p, rno-miR-1249, rno-miR-301b-3p, rno-miR-204-5p, rno-miR-331-3p

microRNA set: Spleen
